Organism: Mus musculus
Source: miEAA, GO Annotations indirect mature

microRNAs (47):
mmu-let-7b-5p, mmu-miR-1192, mmu-miR-124-3p, mmu-miR-129-5p, mmu-miR-134-5p, mmu-miR-136-5p, mmu-miR-149-5p, mmu-miR-15a-5p, mmu-miR-181a-5p, mmu-miR-1896, mmu-miR-190a-5p, mmu-miR-1971, mmu-miR-1981-5p, mmu-miR-19b-3p, mmu-miR-24-3p, mmu-miR-26a-5p, mmu-miR-296-3p, mmu-miR-297a-5p, mmu-miR-297b-5p, mmu-miR-297c-5p, mmu-miR-3087-3p, mmu-miR-30e-5p, mmu-miR-3110-5p, mmu-miR-324-3p, mmu-miR-3470b,
mmu-miR-3471, mmu-miR-34b-5p, mmu-miR-425-5p, mmu-miR-451a, mmu-miR-466d-5p, mmu-miR-466f, mmu-miR-466i-5p, mmu-miR-466k, mmu-miR-466l-5p, mmu-miR-495-3p, mmu-miR-5101, mmu-miR-5125, mmu-miR-541-5p, mmu-miR-669b-5p, mmu-miR-669c-5p, mmu-miR-669o-5p, mmu-miR-694, mmu-miR-706, mmu-miR-742-3p, mmu-miR-743a-3p, mmu-miR-743b-3p, mmu-miR-9-5p

microRNA set: G-protein beta/gamma-subunit complex binding (GO:0031683)
